Phenotype: chondroblast
Species: Danio rerio
Database: ZFIN single-gene phenotypes, by affected structure or process
Description: Skeletogenic cell that is typically non-terminally differentiated, secretes an avascular, GAG rich matrix; is not buried in cartilage tissue matrix, retains the ability to divide, located adjacent to cartilage tissue (including within the perichondrium).
Identifier: ZFA:0009027
Synonyms: chondroblasts
Parent terms: is a anatomical entity; is a cell; part of cartilage element
Aspect: zebrafish anatomy

Genes whose perturbation gives this phenotype (4):
- barx1 (BARX homeobox 1): (extracellular matrix absent) EKW + MO1-barx1 ZDB-PUB-080707-2
- creb3l2 (cAMP responsive element binding protein 3 like 2): (spatial pattern) creb3l2<m662/m662> (AB) ZDB-PUB-110713-27
- crtap (cartilage associated protein): (endoplasmic reticulum cisternal network increased size) crtap<upv1/upv1> ZDB-PUB-200403-81
- p3h1 (prolyl 3-hydroxylase 1): (endoplasmic reticulum cisternal network increased size) p3h1<upv2/upv2> ZDB-PUB-200403-81
